microRNA set: GO0007498 mesoderm development
Species: Rattus norvegicus
Database: miEAA, miRWalk GO mature

microRNAs (9):
rno-miR-290 rno-miR-30c-5p rno-miR-130a-3p rno-miR-29a-3p rno-miR-30e-5p rno-miR-382-5p rno-miR-30a-5p rno-miR-146a-5p rno-miR-30b-5p
